Urgency Of Micturition
Homo sapiens, Harmonizome dataset DisGeNET Gene-Disease Associations

Link: https://www.disgenet.org/browser/0/1/0/C0085606
Set type: disease
Association: gene-disease associations curated from genetic association studies
Measurement: genetic association by data aggregation from genome-wide association and other genetic association studies

Genes (38):
ABCD1, TRPV4, ZNF521, ADH1C, ATXN2, GBA1, CACNA1G, GLUD2, SPG11, ATL1, ALDH18A1, DDX4, MARS2, SNCAIP, ZFYVE26, LRIG2, RTN2, COQ2, TBP, SPG7, FA2H, PINK1, MAPT, HSPD1, NIPA1,
NR4A2, WASHC5, ATXN10, SNCA, CPT1C, INHBA, CIT, SACS, LMNB1, ADAMTS16, KCNC3, SPAST, KIF5A
